# Adult endothelial progenitor cell

Organism: Homo sapiens
Source: miEAA, Published cell specific mature

microRNAs (1):
- hsa-miR-7702
